DDX59 (Homo sapiens): relations recorded in curated interaction databases

DDX59 interacts with APEX1 (BioGRID) [PMID 28986522]; ARG2 (BioGRID) [PMID 33961781]; DHX8 (BioGRID) [PMID 34079125]; EFTUD2 (BioGRID) [PMID 28515276]; FKBP5 (BioGRID) [PMID 35271311]; H2BC10 (IntAct/BioGRID) [PMID 25281560]; H2BC4 (IntAct/BioGRID) [PMID 25281560]; H2BC6 (IntAct/BioGRID) [PMID 25281560]; H2BC7 (IntAct/BioGRID) [PMID 25281560]; H2BC8 (IntAct/BioGRID) [PMID 25281560]; HSD17B14 (BioGRID) [PMID 33961781]; HSP90AA1 (BioGRID) [PMID 28561026]; HSP90AB1 (BioGRID) [PMID 28561026]; HSPA8 (BioGRID) [PMID 28561026]; LMNB2 (BioGRID) [PMID 33961781]; MOV10 (BioGRID) [PMID 22658674]; MTPN (BioGRID) [PMID 33961781]; NXF1 (BioGRID) [PMID 22658674]; OPTN (BioGRID) [PMID 33545068]; PRKN (BioGRID) [PMID 35256949]; SIRT6 (BioGRID) [PMID 34244565]; STIP1 (BioGRID) [PMID 28561026]; TRIM67 (BioGRID) [PMID 36215168].